Transcription factor: Erf (Ets2 repressor factor) (part 2 of 3)
Species: Mus musculus
Database: UniBind robust binding sites
Method: ChIP-seq peaks with a well-placed motif match, within 1000 bases of a transcription start site; from most of the collection's experiments

Genes with a site, most supported first, continued:
Bcl2l2 Gm20521 Ngdn Ipo4 Tm9sf1 Gm49747 Mdp1 Tinf2 Gm49067 Dhrs1 Nop9 Cbln3 Khnyn Sdr39u1 Parp4 Cpap Zmym5 2410022M11Rik Cryl1 Il17d Lats2 Gm49361 Sap18 Mir3077 Ska3
Mrpl57 Zdhhc20 Micu2 ENSMUSG00000097303 Cab39l Setdb2 Cdadc1 Nup58 Mtmr6 Dleu2 ENSMUSG00000097997 ENSMUSG00000098626 ENSMUSG00000102151 Rnaseh2b Ints6 Wdfy2 Mir8098 Ctsb Mtmr9 Prss52 4930471C04Rik Hmbox1 Ints9 Extl3 Elp3
Esco2 Ptk2b Trim35 1700001G11Rik Dpysl2 Gm5464 Bnip3l Kctd9 Cdca2 Dock5 Adam28 R3hcc1 Chmp7 ENSMUSG00000114446 Bin3 Pdlim2 Polr3d Mir320 Hr Fhip2b Dmtn Xpo7 Fndc3a Rcbtb2 Rb1
Itm2b Med4 Sucla2 Zc3h13 Cog3 Gm48931 Tpt1 Gm4285 Gpalpp1 Nufip1 ENSMUSG00000115092 Ccdc122 Lacc1 Vwa8 ENSMUSG00000093684 Sugt1 Mir759 Tdrd3 Bora Mzt1 Pibf1 Dis3 ENSMUSG00000115366 Commd6 Lmo7
ENSMUSG00000053821 ENSMUSG00000114980 Fbxl3 Scel Obi1 9330188P03Rik Spry2 Mir17hg Tgds Abcc4 Mbnl2 Tm9sf2 ENSMUSG00000085615 Ggact 4930594M22Rik Fbxo4 Gm20957 Wdr70 Nup155 Nipbl Lmbrd2 Skp2 Dnajc21 Brix1 Rad1
Rai14 4930556M19Rik Sub1 Zfr Golph3 1810049J17Rik Drosha 6030458C11Rik Retreg1 Zfp622 Marchf11 Ank Otulin Marchf6 Laptm4b Rpl30 ENSMUSG00000115685 Nipal2 Vps13b Polr2k ENSMUSG00000115715 Gm34150 Pabpc1 Ywhaz Gm34529
Zfp706 Gm26766 Grhl2 Gm16136 ENSMUSG00000097679 Rrm2b ENSMUSG00000115249 Gm8705 Klf10 Slc25a32 Dcaf13 Lrp12 Zfpm2 Oxr1 ENSMUSG00000097232 Eif3h Utp23 Med30 Ext1 ENSMUSG00000115761 Mtbp Mrpl13 Zhx1 Gm29394 Atad2
Tyw2 Ndufb9 Tatdn1 Trib1 Gm2682 Lratd2 ENSMUSG00000097493 ENSMUSG00000116498 ENSMUSG00000099295 Cyrib Asap1 Efr3a Hhla1 Tmem71 St3gal1 1700012I11Rik ENSMUSG00000093387 Ago2 Ptk2 Gm49066 ENSMUSG00000099958 4933427E11Rik Jrk Gm17189 ENSMUSG00000116380
Ly6e Gm28069 Ly6g2 Zfp41 Zc3h3 Gfus Zfp623 Zfp707 ENSMUSG00000116120 Ccdc166 Sack1h Iqank1 Scrib Plec Grina Gpaa1 Sharpin Maf1 Hgh1 Scrt1 Fbxl6 Slc52a2 ENSMUSG00000116145 Cpsf1 Kifc2
Zftraf1 Ppp1r16a Slc33a2 C030006K11Rik Zfp7 Gm49527 Commd5 1110038F14Rik Rbfox2 Txn2 Cacng2 ENSMUSG00000092375 Gm36738 Card10 Cdc42ep1 ENSMUSG00000097085 Gga1 Nol12 Triobp H1f0 Gm49544 Ankrd54 Eif3l Micall1 Pick1
Gm49486 Pla2g6 Ddx17 Tomm22 Dnal4 Cbx7 ENSMUSG00000116125 Pdgfb Rpl3 ENSMUSG00000105167 Mief1 Rps19bp1 Adsl Ep300 ENSMUSG00000080527 ENSMUSG00000103520 L3mbtl2 Rangap1 Tob2 Gm49476 Aco2 Phf5a Xrcc6 Snu13 Ndufa6
Serhl Cyb5r3 Gm49463 Pacsin2 Mcat Phf21b Nup50 Atxn10 Wnt7b AU022754 Lncppara Cdpf1 Gtse1 Trmu Gm49548 Celsr1 Gramd4 ENSMUSG00000089680 Cerk Tbc1d22a Zbed4 Creld2 Alg12 Pim3 Selenoo
Hdac10 Plxnb2 Ncaph2 Lmf2 Sco2 Chkb ENSMUSG00000079242 Gm44502 Rabl2 Gxylt1 Zcrb1 Pphln1 Twf1 Ano6 ENSMUSG00000097643 4833422M21Rik Scaf11 Rapgef3 Hdac7 Vdr Snora2b Ccnt1 ENSMUSG00000091050 Cacnb3 Arf3
Prkag1 Kmt2d Gm49437 ENSMUSG00000116506 Lmbr1l Tuba1b ENSMUSG00000116223 4930578M01Rik Tuba1c Mcrs1 1700120C14Rik Tmbim6 Nckap5l Smarcd1 Cox14 ENSMUSG00000090500 Larp4 ENSMUSG00000100084 Atf1 Tfcp2 Dazap2 ENSMUSG00000097093 Tamalin A330009N23Rik Nr4a1
Atg101 Gm49499 Krt18 Spryd3 Soat2 Zfp740 Slc61a1 Pfdn5 Myg1 Aaas Gm36246 Prr13 Pcbp2 Tarbp2 Zfp385a Zfp263 Zfp597 Naa60 Gm20695 Crebbp Adcy9 Ubald1 Smim22 Glyr1 Ubn1
Alg1 ENSMUSG00000087168 Eef2kmt Pmm2 Tmem186 Carhsp1 Usp7 Hapstr1 Rpl39l Nubp1 Clec16a Socs1 Txndc11 Zc3h7a Rsl1d1 2610020C07Rik Gspt1 Mir1945 Snx29 Cpped1 Mrtfb 2310015D24Rik Parn Bfar Pphln1-ps1
Rrn3 Ntan1 ENSMUSG00000099314 Mpv17l Pdxdc1 Marf1 Mir484 Abcc1 Prkdc Mcm4 Mzt2 Spidr Yars2 Fgd4 Top3b Ppil2 Gm6440 Ccdc116 Ydjc Ube2l3 Snap29 Pi4ka Lztr1 Thap7 Gm49785
Slc7a4 Med15 Klhl22 AA914427 Prodh Rtn4r Tango2 Comt Txnrd2 Gnb1l Rtl10 Septin5 Gm49601 Hira Mrpl40 Klhl24 Parl ENSMUSG00000088049 Eif2b5 Alg3 Eef1akmt4 Eef1ece2 Camk2n2 Psmd2 Eif4g1
Clcn2 Polr2h Ephb3 Vps8 Map3k13 1300002E11Rik Tra2b Rfc4 ENSMUSG00000116733 Bcl6 Gm37419 Gm31814 A230028O05Rik AU015336 Gm32312 Ccdc50 Mb21d2 Opa1 Atp13a3 Lsg1 Fam43a Gm49757 Gm49756 ENSMUSG00000116946 ENSMUSG00000116617
Dlg1 Ncbp2 Ncbp2as2 Wdr53 Fbxo45 Rnf168 Ubxn7 Pcyt1a Tfrc Tnk2 Rubcn Fyttd1 Osbpl11 Snx4 Zfp148 1700007L15Rik Itgb5 Ccdc14 Hacd2 ENSMUSG00000116840 Pdia5 Sema5b Hspbap1 Parp9 Dtx3l
Wdr5b Stfa3 Eaf2 Golgb1 Gm49599 Polq Lrrc58 Cox17 ENSMUSG00000095464 Adprh ENSMUSG00000097576 Poglut1 Tmem39a Naa50 Atp6v1a Spice1 Gtpbp8 Atg3 Slc35a5 Phldb2 Plcxd2 Dppa2 Cip2a Dzip3 Cd47
ENSMUSG00000022639 Zpld1 Nfkbiz Cep97 Zbtb11 ENSMUSG00000102101 Pcnp Trmt10c Senp7 Tomm70a Gm20942 Cpox Nsun3 Stx19 Gbe1 Nrip1 Cxadr Gm49603 D16Ertd472e Gabpa Atp5pf Gm10791 Hemk2 Ltn1 Rwdd2b
Usp16 Cct8 B130034C11Rik Bach1 ENSMUSG00000055972 Tiam1 Scaf4 Mis18a Urb1 Eva1c Cfap298 ENSMUSG00000116607 Synj1 Il10rb Ifnar1 Son Mrps6 Slc5a3 Gm49711 Smim11 Runx1 Setd4 Morc3 ENSMUSG00000116927 Chaf1b
Hlcs Vps26c Dyrk1a ENSMUSG00000116822 Psmg1 Brwd1 ENSMUSG00000117289 Get1 Tmprss2 C2cd2 Zbtb21 ENSMUSG00000023795 Scaf8 Gm21926 Arid1b Tulp4 Rsph3a Gm1604a Sft2d1 4930506C21Rik Gm49987 Mrpl18 Tcp1 Acat2 Wtap
ENSMUSG00000085705 Afdn Wdr27 1600012H06Rik Fam120b Tbp Psmb1 Pdcd2 Prdm9 Chd1 Rgmb Zfp960 Gm6712 Riok2 Gm53028 Lnpep Ppp2r1a Gm49761 Zfp160 Zfp54 Zfp53 Zfp52 9330136K24Rik Zfp995 Zfp943
Zfp942 Zfp947 Gm7072 Zfp944 Zfp758 Zfp946 ENSMUSG00000098164 Zfp945 Zfp213 Zscan10 Bicdl2 Hcfc1r1 Thoc6 Tnfrsf12a Gm53023 Pkmyt1 Srrm2 ENSMUSG00000117488 Prss22 Kctd5 Pdpk1 Amdhd2 Atp6v0c Tedc2 Traf7
Snord60 Rab26os Pkd1 Zfp598 Rps2 Snora64 Snora78 ENSMUSG00000090101 Mrps34 Eme2 Nme3 Mapk8ip3 Ift140 Cramp1 Clcn7 Ube2i Ciao3 Antkmt Wdr24 Stub1 Rhot2 Wdr90 Pigq Capn15 1700022N22Rik
Nme4 Mrpl28 Axin1 Fam234a Luc7l Atp6v0e Bnip1 Kifc5b Phf1 Zbtb9 Gm50253 Ggnbp1 Bak1 Itpr3 Lemd2 Hmga1 Gm49774 Smim29 ENSMUSG00000116884 Nudt3 Gm49741 Rps10 ENSMUSG00000087387 Gm49804 Ilrun
Snrpc Taf11 Anks1 Zfp523 ENSMUSG00000117171 Def6 Gm49874 Fance Tead3 Fkbp5 ENSMUSG00000066170 ENSMUSG00000097714 Srpk1 Mapk14 Kctd20 ENSMUSG00000117080 ENSMUSG00000117007 Ppil1 Gm50068 BC004004 Pim1 Gm50245 U2af1 ENSMUSG00000097305 Cyp4f17
Cyp4f13 Cyp4f41-ps Zfp472 Zfp101 Zfp414 Rab11b ENSMUSG00000090952 Ndufa7 Rps28 Cd320 Kifc1 Daxx BC051226 Zbtb22 Rgl2 Pfdn6 Wdr46 Ring1 Mir219a-1 Gm26940 Mir219c Slc39a7 Rxrb Gm20427 Brd2
H2-DMa Agpat1 Ppt2 Gm20460 Nelfe Skic2 Lsm2 ENSMUSG00000073415 Vars1 ENSMUSG00000096022 Csnk2b Gpank1 Bag6 Atp6v1g2 Nfkbil1 Ddx39b Gm22589 Pou5f1 Ier3 Flot1 Mdc1 Dhx16 2310061I04Rik Gm16279 Mrps18b
Ppp1r10 Abcf1 Gnl1 Prr3 ENSMUSG00000092368 Rpp21 Trim39 Trim26 Rnf39 Ppp1r11 Cenpq Mmut Cd2ap ENSMUSG00000117011 ENSMUSG00000089849 Runx2 ENSMUSG00000073394 Supt3 Cdc5l B230354K17Rik Slc35b2 Hsp90ab1 Mrps18a Polh Xpo5
Polr1c Yipf3 Ptk7 Rrp36 Mea1 Klhdc3 Pex6 Cnpy3 Rpl7l1 Mrps10 AI661453 Cimip3 Ccnd3 Tfeb Dazl Tbc1d5 Rab5a Kat2b Zfp119a Yju2 Gm16712 Stap2 Sh3gl1 Chaf1a Ubxn6
Dpp9 Fem1a Micos13 Lonp1 Dus3l Mllt1 Clpp Khsrp Nudt12 Pja2 Man2a1 Rab31 Ppp4r1 Ankrd12 Ndufv2 Ddx11 Gm4705 Rab12 Zbtb14 ENSMUSG00000073374 ENSMUSG00000097282 Tgif1 Gm9320 Ndc80 Mettl4-ps1
Spdyaos Wdr43 ENSMUSG00000117637 Clip4 Memo1 Dpy30 Slc30a6 Nlrc4 Yipf4 Gm31645 Fez2 Cebpz Ndufaf7 Cdc42ep3 Gm17315 Rmdn2 ENSMUSG00000117394 Hnrnpll Srsf7 Ttc39d Gemin6 Dhx57 Morn2 Sos1 Map4k3
ENSMUSG00000054957 ENSMUSG00000117446 Zfp36l2 Ppm1b 1110020A21Rik Srbd1 Prkce Epas1 Rhoq Pigf Cript Socs5 Ttc7 4833418N02Rik Calm2 Epcam Msh2 Msh6 Fbxo11 Foxn2 Ppp1r21 Mettl4 2700099C18Rik Gm1976 Map3k8
4833419F23Rik Gm50096 Mtpap Jcad Svil Zfp438 Mir1893 Gm28529 Mkx ENSMUSG00000117356 Gm18763 Wac ENSMUSG00000117505 Fzd8 Ccny Rock1 Esco1 Snrpd1 Mib1 Gata6 Rbbp8 Gm50069 Riok3 Ttc39c Gm50063
Ss18 Kctd1 Dsc2 Gm5688 Trappc8 Rnf125 Garem1 Zfp397 Zfp35 Zfp24 Ino80c Galnt1 Rmp24 Rprd1a Slc39a6 Elp2 Mocos Pik3c3 Slc25a46 ENSMUSG00000092124 Sap130 Polr2d Gm26533 ENSMUSG00000097363 Map3k2
Ercc3 ENSMUSG00000089529 Wdr36 Mir6361 Epb41l4aos Gm23639 Apc Gm10548 Fam13b Brd8 Kif20a Kdm3b Etf1 Matr3 Paip2 Gm50163 Ube2d2a Cxxc5 Gm50199 Ankhd1 Sra1 Cd14 Hars1 Hars2 Diaph1
Pcdh1 ENSMUSG00000089983 Dele1 1700086O06Rik Rnf14 Spry4 ENSMUSG00000118257 Nr3c1 Gm50397 Yipf5 Sh3rf2 Lars1 Rbm27 Gm4013 Tcerg1 Dcp2 Mcc A930012L18Rik Trim36 Pggt1b Tmed7 Eif1a Dtwd2 Gm16283 Tnfaip8
Srfbp1 Csnk1g3 Gm33732 Lmnb1 Marchf3 Slc12a2 Smim3 Dctn4 Rbm22 Synpo Rps14 Hmgxb3 Csnk1a1 Pcyox1l Grpel2 1500015A07Rik Sh3tc2 Adrb2 Gm9949 Fbxo38 Spink10 Napg Txnl1 Wdr7 Fech
Nars1 Lman1 Chmp1b Gm50169 Ptpn2 Seh1l Gm26910 Rnmt Mims1 Tcf4 Rab27b 4930503L19Rik Stard6 Mbd2 Mex3c Smad4 Elac1 Me2 Mbd1 Rpl17 Gm23301 Snord58b BC031181 Gm50313 Ier3ip1
ENSMUSG00000117732 Pias2 Ark2n ENSMUSG00000056682 Haus1 Atp5f1a Rbfaos Slc66a2 Ctdp1 Gm50209 Nfatc1 Atp9b Gm27239 Zfp236 Gm10524 ENSMUSG00000117888 Zfp516 Gm50419 Ptgr3 Zfp407 Socs6 Rttn Mir6359 Mrpl21 Ighmbp2
Ppp6r3 Lrp5 Kmt5b Chka Ndufs8 Aldh3b1 Aldh3b2 Ndufv1 Pitpnm1 Pold4 Lrfn4 Rce1 Rbm14 Gm21992 Actn3 Zdhhc24 Dpp3 Slc29a2 Brms1 Rin1 Rab1b Sart1 ENSMUSG00000117959 Drap1 AI837181
Fibp Mus81 Cfl1 Ap5b1 Rnaseh2c Kat5 Sipa1 Map3k11 Pcnx3 Gm50315 Ehbp1l1 Malat1 Gm37376 Syvn1 Vps51 Cdca5 Zfpl1 Sac3d1 Snx15 Ppp2r5b Atg2a Sf1 ENSMUSG00000079467 Rps6ka4 Prdx5
Trmt112 Esrra Gpr137 Bad Fkbp2 Nudt22 Trpt1 Stip1 Macrod1 Otub1 Cox8a Stx5a Nxf1 Tmem179b Polr2g Hnrnpul2 Ttc9c Uqcc3 B3gat3 Eml3 Rom1 ENSMUSG00000114220 Tut1 Incenp ENSMUSG00000118100
Gm50324 Gm50345 Fads3 Fads2 Fen1 Tmem258 Dagla Syt7 Sdhaf2 Cpsf7 Tmem216 Ddb1 Tkfc Vps37c Tmem109 Prpf19 Ccdc86 Mrpl16 Stx3 Patl1 Zfp91 Lpxn Gm44505 Psat1 Cep78
C130060C02Rik Vps13a ENSMUSG00000046388 Gm50277 Gcnt1 Rfk Carnmt1 D030056L22Rik ENSMUSG00000118047 Gm52981 Gda 1110059E24Rik Abhd17b 2410080I02Rik Smc5 Ptar1 ENSMUSG00000096796 Zng1 Dock8 Smarca2 Vldlr Pum3 Rfx3 Glis3 Plpp6
Spata6l Cd274 Ric1 A930007I19Rik Uhrf2 Cstf2t Sgms1 Sgms1os1 Minpp1 Gm54639 Atad1 Pten Ankrd22 ENSMUSG00000076300 Kif20b Tnks2 Fgfbp3 Btaf1 Marchf5 Cpeb3 Hhex Gm38345 Cep55 ENSMUSG00000069554 Slc35g1
Zfp518a Mir8092 Tm9sf3 Lcor Frat1 Frat2 Rrp12 Pgam1 Pi4k2a Zfyve27 ENSMUSG00000117728 R3hcc1l Hps1 Gm16244 Entpd7 Dnmbp Chuk Scd1 Hif1an Slf2 Mrpl43 Twnk Sfxn3 ENSMUSG00000117848 Kazald1
Btrc ENSMUSG00000114673 Poll Dpcd Fbxw4 Npm3 Gm15491 Armh3 4930505N22Rik Pprc1 Nolc1 Nfkb2 Cuedc2 Actr1a Trim8 Wbp1l Borcs7 Pcgf6 Taf5 Pdcd11 Atp5mk Calhm2 Sh3pxd2a Gm19557 Stn1
Gm50281 Gm26085 Sfr1 Gsto1 Xpnpep1 Add3 Mxi1 ENSMUSG00000097636 Dusp5 Gm50394 Gpam ENSMUSG00000118099 Tcf7l2 Ccdc186 Vwa2 Afap1l2 Ablim1 Fhip2a B230217O12Rik Trub1 Rab11fip2 ENSMUSG00000091378 Eif3a Csf2ra Nmt2
Fam107b Frmd4a Prpf18 Sephs1 Phyh Nudt5 Cdc123 Upf2 Echdc3 Usp6nl ENSMUSG00000118578 Taf3 ENSMUSG00000103570 Atp5f1c Kin 8030442B05Rik Pfkfb3 Rbm17 Ankrd16 Fbh1 Mindy3 Trdmt1 Arl5b Nsun6 ENSMUSG00000086340
Mir7655 Dnajc1 4930426L09Rik Pip4k2a Otud1 Gm13346 ENSMUSG00000098575 Arhgap21 Gm13375 Pdss1 ENSMUSG00000069136 Abi1 Acbd5 Yme1l1 Mastl Spopl Il36a Psd4 Dph7 Pnpla7 Mrpl41 Gm13387 Tor4a Nelfb Tubb4b
Ndor1 Tmem203 Man1b1 Uap1l1 C8g Fbxw5 Traf2 Rabl6 Fcna Bmyc Ubac1 Nacc2 Tmem250 Qsox2 Dnlz ENSMUSG00000086779 Snapc4 Gm13563 Pmpca Entr1 Inpp5e Sec16a 0610009E02Rik Agpat2 Dipk1b
Med22 Rpl7a Gm23969 Surf2 Surf1 Surf4 Stkld1 Rexo4 Brd3 Wdr5 Rxra Mrps2 Ralgds Gtf3c5 ENSMUSG00000078061 Tsc1 Ddx31 Gtf3c4 Barhl1 Cfap77 Setx Med27 Rapgef1 Coq4 Trub2
Slc27a4 Urm1 Odf2 Gle1 Pkn3 Zdhhc12 Zer1 Tbc1d13 Endog Kyat1 Lrrc8a ENSMUSG00000100747 Nup188 Dolk Sh3glb2 Crat Ptpa 1700001O22Rik Tor1b Tor1a Gpr107 D330023K18Rik Ass1 Nup214 Uck1
Bbln Lcn2 Slc25a25 Eeig1 Dpm2 Cdk9 Mir2861 Mir3960 Sh2d3c Tor2a Lrsam1 Rpl12 Zbtb34 Zbtb43 Mvb12b Mapkap1 Rabepk B3galt9 Cutal Cntrl Rab14 Mrrf Rbm18 Pdcl Zbtb6
Rabgap1 Zbtb26 Strbp ENSMUSG00000108210 Psmb7 Nr6a1 Rpl35 Arpc5l Golga1 Ppp6c Acvr2a Orc4 Mbd5 ENSMUSG00000085357 Mmadhc Gm13483 Nmi Stam2 Arl6ip6 Prpf40a Nr4a2 ENSMUSG00000084938 4930555B11Rik Gpd2 ENSMUSG00000054181
Acvr1 Upp2 Marchf7 ENSMUSG00000086578 Rbms1 Tank Psmd14 Cobll1 ENSMUSG00000086881 Scn2a Galnt3 Gm28638 Gm13616 Stk39 Dhrs9 Ppig Phospho2 Cfap210 Ssb ENSMUSG00000086699 Dcaf17 Mettl8 Dync1i2 Hat1 Gm13647
Itga6 Pdk1 Map3k20 Sp3 Sp3os Scrn3 Cirsr Gpr155 ENSMUSG00000087176 Atf2 Hoxd8 Mtx2 Hnrnpa3 Gm24574 Nfe2l2 E030042O20Rik Ift70b Ift70a1 Plekha3 Cwc22 Ube2e3 Itprid2 Dnajc10 Nckap1 Dusp19
Nup35 Zc3h15 Gm13686 Btbd18 Zdhhc5 Ube2l6 Timm10 Cnot12 ENSMUSG00000081762 Ptprj Mtch2 Kbtbd4 Ndufs3 Ptpmt1 ENSMUSG00000091037 Celf1 Slc39a13 Madd Acp2 ENSMUSG00000086206 Ddb2 Cstpp1 Dgkz Phf21a Pex16
Mapk8ip1 Slc35c1 ENSMUSG00000085976 Prdm11 Accs Alkbh3 Hsd17b12 Ttc17 2810002D19Rik Api5 Traf6 Commd9 Trim44 Cd44 Ehf Abtb2 Nat10 Caprin1 Hipk3 Cstf3 Eif3m Dnajc24 ENSMUSG00000074981 Arl14ep Mettl15
Kif18a Lin7c Platr8 Lpcat4 Emc4 Katnbl1 Emc7 Fmn1 ENSMUSG00000085448 Arhgap11a Aqr Cdin1 Gm13977 Meis2 Thbs1 Gm13986 Srp14 Pak6 Inafm2 Disp2 Knstrn Knl1 Rad51 Gm14137 Spint1
Rhov Vps18 Ndufaf1 Rtf1 Rpap1 Gm28042 ENSMUSG00000087458 Jmjd7 Ehd4 Vps39 Tmem87a Ganc Haus2 Lrrc57 Cdan1 Ubr1 Tmem62 ENSMUSG00000105465 Ccndbp1 Tubgcp4 Zscan29 Pdia3 Catsper2 Serf2 Hypk
Serinc4 Mfap1b Wdr76 Mfap1a Eif3j1 ENSMUSG00000104603 Spg11 Duoxa2 Duox2 Duoxa1 Spata5l1 Sqor Dut Secisbp2l Cops2 Galk2 Dtwd1 Fam227b Usp8 Blvra Ciao1 Tmem127 Dusp2 Fahd2a Mrps5
Zfp661 Nphp1 Mtln Bcl2l11 Morrbid Anapc1 Tmem87b Chchd5 AI847159 Slc20a1 ENSMUSG00000103532 Stk35 Nop56 Idh3b Vps16 Pced1a Mrps26 4930473A02Rik Ubox5 Fastkd5 Itpa Atrn ENSMUSG00000085566 Pank2 Rnf24
Smox Lamr1-ps1 Prnp Prn Tmem230 Pcna ENSMUSG00000087377 Shld1 Mcm8 Trmt6 Tmx4 ENSMUSG00000085709 Mkks Slx4ip Gm56450 Jag1 Kif16b Snrpb2 Ovol2 ENSMUSG00000084837 Kat14 Pet117 Zfp133-ps Polr3f Dzank1
Dtd1 Slc24a3 Naa20 Crnkl1 Cfap61 3300002I08Rik Zfp442 Apmap Abhd12 Gins1 Nsfl1c Fkbp1a ENSMUSG00000087433 Psmf1 Fam110a Csnk2a1 Tbc1d20 Rbck1 Trib3 H13 Mcts2 Bcl2l1 Xkr7 Pofut1 Plagl2
Kif3b Commd7 Mapre1 Cdk5rap1 Cbfa2t2 Chmp4b Raly Eif2s2 Itch Dynlrb1 Trpc4ap Edem2 Procr Eif6 Uqcc1 Gm15557 Ergic3 6430550D23Rik Nfs1 Romo1 Rbm39 Cnbd2 Scand1 Norad Gm14225
Aar2 Rab5if 5430405H02Rik Mtcl2 Rbl1 Manbal Nnat Blcap Ctnnbl1 Tgm2 Snhg17 Ralgapb Arhgap40 Dhx35 Mafb Sgk2 Ift52 Fitm2 ENSMUSG00000053353 Ttpal Serinc3 0610039K10Rik Ywhab Tomm34 Stk4
Sdc4 Pigt Wfdc2 Dnttip1 Wfdc3 Snx21 Acot8 Zswim3 Pcif1 Ncoa5 Slc35h1 Elmo2 Trp53rka Eya2 Zmynd8 ENSMUSG00000085274 Cse1l Ddx27 Znfx1 Zfas1 Gm25878 ENSMUSG00000098430 Slc9a8 Rnf114 Spata2
Ube2v1 Gm14321 ENSMUSG00000087684 Ptpn1 ENSMUSG00000092849 Atp9a Zfp64 AY702102 Rtf2 LOC118568483 Tfap2c Rae1 Stx16 Gnasas1 ENSMUSG00000098342 ENSMUSG00000098535 Nelfcd Atp5f1e Prelid3b Gm14393 ENSMUSG00000078872 Taf4 4921531C22Rik Lsm14b Psma7
Ss18l1 Osbpl2 Adrm1 Lama5 Rps21 Mir3091 Cables2 Rbbp8nl Mrgbp Ogfr Dido1 Gid8 Arfgap1 Ppdpf Rtel1 Zgpat Arfrp1 Zbtb46 Dnajc5 Uckl1 Samd10 Prpf6 Pex2 Gm38298 Pkia
Il7 Gm16685 Mrps28 Gm37616 Impa1 Chmp4c Rbis Ythdf3 Mtfr1 ENSMUSG00000082766 ENSMUSG00000048106 Gyg1 Gm29137 Tbl1xr1 Gm43672 ENSMUSG00000087775 Ect2 1700125G22Rik Nceh1 Mir3092 Fndc3b Pld1 Tnik Eif5a2 1700112D23Rik
Mynn Sec62 ENSMUSG00000097786 Gpr160 Skil Zmat3 Actl6a Ndufb5 Mrpl47 Fxr1 Gm43077 Dnajc19 Sox2 Atp11b Dcun1d1 ENSMUSG00000085655 Mccc1 Mccc1os Exosc9 Cetn4 Bbs12 Gm43439 Afg2a Nudt6 Hspa4l
Mfsd8 Abhd18 Gm2011 6430590A07Rik Jade1 Gm38047 Slc7a11 Noct Naa15 Gm37170 Gm20402 Gm43804 ENSMUSG00000085174 Nhlrc3 Proser1 Ufm1 Supt20 Exosc8 Alg5 Spart Gm42842 Wwtr1 Commd2 Tsc22d2 Serp1
Eif2a Gpr87 P2ry1 ENSMUSG00000102564 B430305J03Rik Dhx36 Slc33a1 Gmps Ssr3 ENSMUSG00000048916 Tiparp Mir8120 Lekr1 ENSMUSG00000103620 Ccnl1 Gm37305 Gfm1 Rarres1 Schip1 Kpna4 Ppm1l Nmd3 Sptssb Serpini1 Pdcd10
Rapgef2 6430573P05Rik Ppid Etfdh 4930579G24Rik Gask1b ENSMUSG00000102191 Map9 Mnd1 Fhdc1 ENSMUSG00000074513 Tmem154 Gatb ENSMUSG00000085527 Sh3d19 Rps3a1 Gm37933 Gm37855 Kirrel1 Etv3 Arhgef11 ENSMUSG00000093230 Prcc Gpatch4 Mef2d
Tmem79 Slc25a44 Sema4a Lmna Rab25 Ubqln4 Lamtor2 Ssr2 Arhgef2 ENSMUSG00000093390 Khdc4 Gm43714 Ash1l Dap3 Rusc1 Clk2 Scamp3 Mtx1 Muc1 Dpm3 Adam15 Zbtb7b Cks1b Shc1 Pygo2
Ube2q1 4632404H12Rik Il6ra Gm42809 Hax1 Gm19710 Rab13 Rps27 Slc39a1 Crtc2 Dennd4b Gatad2b ENSMUSG00000105350 Ints3 Ilf2 Snapin S100a3 S100a2 S100a6 S100a8 S100a9 ENSMUSG00000105476 Sprr2j-ps Sprr1a Ivl
Them4 Pogz Psmb4 Pi4kb Zfp687 ENSMUSG00000085956 Pip5k1a Vps72 Lysmd1 Scnm1 Prune1 Cers2 ENSMUSG00000093424 Mcl1 Ecm1 Tars2 Prpf3 Gm26594 Mrps21 C920021L13Rik Ciart Aph1a Anp32e Vps45 Gm43554
Otud7b Bola1 H2ac18 Gm20634 ENSMUSG00000105610 ENSMUSG00000095701 ENSMUSG00000095260 Txnip ENSMUSG00000087610 Rbm8a 6330549D23Rik Pex11b Gm42957 Rpl21-ps11 Nudt17 Rnf115 Polr3c Chd1l Gm43075 Sec22b Gm15999 Phgdh Zfp697 Gdap2 Wdr3
Man1a2 Ttf2 Ptgfrn Atp1a1 Slc22a15 Csde1 Nras Hipk1 Gm15471 Ptpn22 Rsbn1 Phtf1 Phtf1os ENSMUSG00000088016 Magi3 ENSMUSG00000104973 Lrig2 ENSMUSG00000105659 Mov10 St7l Capza1 ENSMUSG00000105355 Cttnbp2nl Ddx20 Wdr77
Atp5pb Gm42890 Dennd2d 2010016I18Rik Lamtor5 Rbm15 Strip1 ENSMUSG00000078604 Gstm7 ENSMUSG00000089664 Ampd2 Gm12500 Gnai3 Cyb561d1 Sypl2 ENSMUSG00000105961 Psma5 ENSMUSG00000085102 Celsr2 ENSMUSG00000088185 Gm43435 Taf13 Stxbp3 Prpf38b Eeig2
Vav3 Prmt6 Rnpc3 Extl2 Slc30a7 Cdc14a Rtca Sass6 Trmt13 Slc72a1 Slc35a3 Agl Snx7 Ptbp2 Rwdd3 Cnn3 Slc44a3 A530020G20Rik Abcd3 Gclm Dnttip2 Gm4610 Bcar3 Gm42836 Pde5a
Arln 4933405D12Rik Usp53 Mettl14 Prss12 ENSMUSG00000105784 Snora24 ENSMUSG00000104960 Larp7 Zgrf1 Alpk1 Ap1ar Gm43653 Fam241a Casp6 Rpl34 Gm42997 Cyp2u1 ENSMUSG00000097761 Aimp1 Tbck Tet2 Gm42567 Cenpe Ube2d3
4930539J05Rik Manba Nfkb1 Ppp3ca Lamtor3 Gm43689 Dapp1 Gm43691 Metap1 Eif4e Mir1956 Rap1gds1 Gbp7 Gtf2b Pkn2 9530052C20Rik Gm43646 ENSMUSG00000104903 Sh3glb1 Clca2 Znhit6 Bcl10 2410004B18Rik Ssx2ip Ctbs
Rpf1 Prkacb Adgrl2 Fubp1 Dnajb4 Usp33 Zzz3 Cryz Tyw3 Lrriq3 Fpgt Zranb2 ENSMUSG00000105834 1810013D15Rik Cth Ankrd13c Srsf11 Lrrc40 Gm43362 Tmem68 Tgs1 Lyn Rps20 Gm24016 Sdr16c5
Bpnt2 Sdcbp Nsmaf Rab2a Chd7 Plekhf2 Ints8 Dpy19l4 Virma ENSMUSG00000085027 Tmem67 Rbm12b2 Tmem64 Nbn Osgin2 Ripk2 Parail Rmdn1 Wwp1 Ggh Ccnc Tstd3 Pnisr Fbxl4 Mms22l
Klhl32 ENSMUSG00000046219 Gm11906 Ufl1 Map3k7 ENSMUSG00000087049 Casp8ap2 Mdn1 Lyrm2 Pnrc1 Rngtt Gm11934 Akirin2 Slc35a1 Smim8 Zfp292 C9orf72 ENSMUSG00000084828 Aco1 Rigi Aptx Dnaja1 Mir207 Smu1 ENSMUSG00000056412
Nfx1 Gm25637 Nol6 Dcaf12 Ubap1 Kif24 Nudt2 Dctn3 Sigmar1 Galt Pigo Stoml2 Atosb Atp8b5 Gba2 Rgp1 Clta Rnf38 Melk Zcchc7 Grhpr Zbtb5 1700055D18Rik Tomm5 Exosc3
Dcaf10 Slc25a51 Tdrd7 Ncbp1 Tstd2 Xpa Trmo Anp32b Coro2a Tbc1d2 Gm12423 Col15a1 Erp44 Invs Tex10 Msantd3 Tmeff1 Rnf20 Smc2 Smc2os Fktn Rad23b Ptpn3 Txn1 Ecpas
Susd1 Ptbp3 ENSMUSG00000046145 Inip Slc31a2 Slc31a1 Fkbp15 Prpf4 Cdc26 Bspry Alad Pole3 4933430I17Rik Atp6v1g1 Tnfsf15 Trim32 Tlr4 Cdk5rap2 Rasef ENSMUSG00000085034 Dmac1 Lurap1l Snapc3 Ccdc171 Haus6
Rps6 Mllt3 Gm12631 Gm49891 Gm12607 Cdkn2a Caap1 Mysm1 ENSMUSG00000086251 Junos Cyp2j6 Usp1 Gm12681 Atg4c Itgb3bp Jak1 Pde4b Mier1 Dnai4 Oma1 Plpp3 Pars2 Ttc4 Gm12746 Tmem59
